# MCM5

Organism: Homo sapiens
Source: miEAA, NPInter mature

microRNAs (3):
- hsa-miR-939-5p
- hsa-miR-93-3p
- hsa-miR-661
